# 8p11.2 deletion syndrome

Organism: Homo sapiens
Source: Orphanet rare diseases and associated genes

8p11.2 deletion syndrome is a contiguous gene syndrome characterized by the association of congenital spherocytosis, dysmorphic features, growth delay and hypogonadotropic hypogonadism.

Associated genes (1):
- ANK1 (ankyrin 1): role in the phenotype, PMID:22771917

Identifier: ORPHA:251066
Parent terms: is a Partial deletion of the short arm of chromosome 8 syndrome
